CCT2 (Homo sapiens): relations recorded in curated interaction databases

CCT2 interacts with AAR2 (BioGRID) [PMID 28515276]; ABHD17A (BioGRID) [PMID 33961781]; ACE2 (BioGRID) [PMID 36057605, 36584595]; ACLY (BioGRID) [PMID 35831314]; ACTA1 (BioGRID) [PMID 23190606]; ACTB (BioGRID/HPRD) [PMID 10748209, 11532003, 11580269, 35271311]; ACTBL2 (IntAct/BioGRID) [PMID 28514442, 33961781]; ACTC1 (BioGRID) [PMID 30890647]; ACTG1 (BioGRID) [PMID 35271311]; ACTL6A (IntAct/BioGRID) [PMID 26186194, 28514442, 33961781, 35271311]; ACTR1A (BioGRID) [PMID 33961781, 34079125]; ACTR1B (IntAct/BioGRID) [PMID 26186194, 26344197, 28514442, 33961781, 35271311]; ACTR2 (IntAct/BioGRID) [PMID 26496610, 34079125]; ACTR3 (IntAct/BioGRID) [PMID 28514442, 33961781, 34079125]; ACTR3B (IntAct/BioGRID) [PMID 28514442, 33961781]; ACTRT1 (BioGRID) [PMID 33961781]; ACTRT2 (BioGRID) [PMID 33961781]; AGBL4 (BioGRID) [PMID 33961781]; AGR2 (BioGRID) [PMID 30575818]; AHSA1 (BioGRID) [PMID 26693507]; AIMP2 (BioGRID) [PMID 31792442, 35546148]; AKAP1 (BioGRID) [PMID 34079125]; AKAP8 (IntAct) [PMID 16980585]; AKAP8L (IntAct) [PMID 16980585]; AKT1 (IntAct/BioGRID) [PMID 31980649, 34941261].
CCT2 interacts with ALDH3B2 (BioGRID) [PMID 33961781]; ALKBH3 (BioGRID) [PMID 25944111]; ALKBH8 (IntAct) [PMID 20308323]; AMBRA1 (BioGRID) [PMID 25499913]; ANAPC10 (HPRD) [PMID 16055720]; ANAPC2 (BioGRID) [PMID 34079125]; ANGPTL7 (IntAct/BioGRID) [PMID 28514442, 33961781]; ANK2 (IntAct/BioGRID) [PMID 26949739]; ANLN (BioGRID) [PMID 31586073]; APBB1 (HPRD) [PMID 16055720]; APOBEC3B (BioGRID) [PMID 34004371]; ARAF (IntAct/BioGRID) [PMID 31980649]; ARF1 (DIP) [PMID 21572988]; ARHGAP24 (BioGRID) [PMID 36168627]; ARID1A (HPRD) [PMID 16055720]; ARL11 (BioGRID) [PMID 35844135]; ARL14 (BioGRID) [PMID 35844135]; ARL5A (BioGRID) [PMID 35844135]; ARL6 (BioGRID) [PMID 35844135]; ARMC6 (IntAct/BioGRID) [PMID 26496610]; ASXL1 (BioGRID) [PMID 32683582, 36180891]; ASXL2 (BioGRID) [PMID 36180891]; ASXL3 (BioGRID) [PMID 36180891]; ATF1 (BioGRID) [PMID 25192599]; ATF2 (IntAct/BioGRID) [PMID 22304920].
CCT2 interacts with ATG16L1 (IntAct/BioGRID) [PMID 20562859, 33961781]; ATG5 (BioGRID) [PMID 33961781]; ATP1A1 (BioGRID) [PMID 35681168]; ATP6V1B1 (IntAct/BioGRID) [PMID 26186194, 28514442, 33961781]; ATXN3 (BioGRID) [PMID 30455355]; AURKB (IntAct/BioGRID) [PMID 16980585, 31586073]; B4GALT2 (BioGRID) [PMID 33961781]; B9D1 (IntAct/BioGRID) [PMID 26638075]; BAG1 (BioGRID) [PMID 34428256]; BAG5 (BioGRID) [PMID 32850835]; BAP1 (BioGRID) [PMID 35446349]; BBS1 (DIP) [PMID 20080638]; BBS10 (IntAct/DIP) [PMID 20080638, 22500027]; BBS12 (IntAct/DIP) [PMID 20080638]; BBS2 (IntAct/DIP) [PMID 20080638, 22500027]; BBS4 (DIP) [PMID 20080638]; BBS5 (DIP) [PMID 20080638]; BBS7 (IntAct/DIP) [PMID 20080638, 22500027]; BBS9 (DIP) [PMID 20080638]; BGLT3 (BioGRID) [PMID 32347575]; BIRC3 (BioGRID) [PMID 30948266]; BLK (IntAct/BioGRID) [PMID 32707033]; BMI1 (IntAct/BioGRID) [PMID 34316702]; BMX (IntAct/BioGRID) [PMID 31980649]; BRCA1 (BioGRID) [PMID 26831064].
CCT2 interacts with BRD4 (BioGRID) [PMID 31239290, 32416067]; BTRC (BioGRID) [PMID 25900982]; BUB1B (IntAct/BioGRID) [PMID 25852190]; BUB3 (IntAct/BioGRID) [PMID 26186194, 26496610, 28514442, 33961781]; BYSL (BioGRID) [PMID 35271311]; C11orf54 (BioGRID) [PMID 26186194]; C8orf82 (BioGRID) [PMID 32877691]; CAMKMT (BioGRID) [PMID 23349634]; CAPN10 (BioGRID) [PMID 33961781]; CAPZA1 (BioGRID) [PMID 35831314]; CAPZB (BioGRID) [PMID 35271311, 35831314]; CASP7 (BioGRID) [PMID 23190606]; CAVIN3 (BioGRID) [PMID 22939629]; CBX5 (IntAct/BioGRID) [PMID 27705803]; CCDC8 (DIP/BioGRID) [PMID 21572988, 24711643]; CCNC (IntAct) [PMID 19047373]; CCND1 (BioGRID) [PMID 21654808]; CCNE1 (BioGRID) [PMID 9819444]; CCNF (BioGRID) [PMID 36114006]; CCT3 (IntAct/DIP/BioGRID/HPRD) [PMID 7953530, 11532003, 19047373, 20080638, 21572988, 22863883 and 7 more]; CCT4 (IntAct/DIP/BioGRID/HPRD) [PMID 7953530, 11532003, 16055720, 19047373, 20080638, 22939629 and 8 more]; CCT5 (IntAct/DIP/BioGRID/HPRD) [PMID 7953530, 11532003, 16097032, 19047373, 20080638, 22863883 and 7 more]; CCT6A (IntAct/DIP/BioGRID/HPRD) [PMID 11532003, 19047373, 21572988, 22863883, 22939629, 24981860 and 4 more]; CCT6B (DIP/BioGRID) [PMID 21572988, 22939629, 26344197, 33961781]; CCT7 (IntAct/DIP/BioGRID/HPRD) [PMID 7953530, 11532003, 16055720, 19047373, 21572988, 22863883 and 8 more].
CCT2 interacts with CCT8 (IntAct/DIP/BioGRID) [PMID 19047373, 20080638, 22863883, 22939629, 24981860, 26344197 and 3 more]; CDC20 (BioGRID) [PMID 23443559, 25306918, 26811472, 33961781]; CDC40 (BioGRID) [PMID 33961781]; CDC5L (IntAct/BioGRID) [PMID 20467437]; CDC73 (BioGRID) [PMID 27462432]; CDK10 (IntAct/BioGRID) [PMID 28514442, 33961781]; CDK11A (IntAct/BioGRID) [PMID 28514442, 33961781]; CDK15 (BioGRID) [PMID 26186194]; CDK18 (IntAct/BioGRID) [PMID 32707033]; CDK19 (IntAct) [PMID 19047373]; CDK2 (BioGRID) [PMID 21319273]; CDK5 (IntAct/BioGRID) [PMID 23455922, 25852190]; CDK7 (BioGRID) [PMID 17643375]; CDK8 (IntAct) [PMID 19047373]; CDK9 (BioGRID) [PMID 26209609]; CELA1 (IntAct/BioGRID) [PMID 28514442]; CELA2B (BioGRID) [PMID 33961781]; CERCAM (BioGRID) [PMID 33961781]; CETN2 (IntAct/BioGRID) [PMID 26638075]; CFTR (IntAct/BioGRID) [PMID 26618866, 29924966, 36012204]; CHMP4B (BioGRID) [PMID 31586073]; CIAO1 (IntAct/BioGRID) [PMID 24981860, 37689310]; CIC (BioGRID) [PMID 29844126]; CIT (BioGRID) [PMID 31586073]; CNDP2 (BioGRID) [PMID 35831314].
CCT2 interacts with CNOT1 (BioGRID) [PMID 35831314]; COLEC10 (HPRD) [PMID 16236267]; COP1 (IntAct/BioGRID) [PMID 16497536, 28514442, 33961781, 37689310]; COPS5 (IntAct/BioGRID) [PMID 21145461]; CPOX (BioGRID) [PMID 35831314]; CRPPA (IntAct/BioGRID) [PMID 30021884]; CRY2 (BioGRID) [PMID 25756610]; CSAG1 (IntAct) [PMID 32761762]; CSNK2A1 (BioGRID) [PMID 35271311]; CSNK2A2 (BioGRID) [PMID 35271311]; CSTF1 (BioGRID) [PMID 33961781]; CTNNB1 (IntAct/BioGRID) [PMID 23245942, 27684187]; CTTNBP2 (IntAct/BioGRID) [PMID 18782753]; CUL1 (IntAct/DIP/BioGRID) [PMID 21145461, 21572988]; CUL2 (DIP) [PMID 21572988]; CUL3 (IntAct/BioGRID) [PMID 21145461, 26949739, 35563538]; CUL7 (DIP/BioGRID) [PMID 21572988, 24711643]; CYB5B (BioGRID) [PMID 26344197]; CYLD (BioGRID) [PMID 27591049, 31067453]; DAZ2 (BioGRID) [PMID 33961781]; DCAF10 (IntAct/BioGRID) [PMID 28514442]; DCAF11 (IntAct/BioGRID) [PMID 28514442, 33961781, 37689310]; DCAF12 (BioGRID) [PMID 33961781, 37689310]; DCAF13 (BioGRID) [PMID 33961781]; DCAF4 (IntAct/BioGRID) [PMID 28514442, 33961781, 37689310].
CCT2 interacts with DCAF4L1 (BioGRID) [PMID 33961781]; DCAF4L2 (BioGRID) [PMID 33961781]; DCAF5 (IntAct/BioGRID) [PMID 26186194, 28514442, 33961781]; DCAF7 (IntAct/BioGRID) [PMID 25342745, 27705803, 28514442, 33961781, 35016035, 37689310]; DCAF8 (IntAct/BioGRID) [PMID 28514442, 33961781]; DCTN5 (BioGRID) [PMID 33961781]; DDB2 (IntAct/BioGRID) [PMID 26496610, 28514442, 33961781]; DDI2 (BioGRID) [PMID 27114451]; DDRGK1 (BioGRID) [PMID 32807901]; DDX20 (BioGRID) [PMID 29395067]; DDX5 (BioGRID) [PMID 35831314]; DET1 (BioGRID) [PMID 37689310]; DHFR2 (BioGRID) [PMID 34079125]; DHRS13 (BioGRID) [PMID 33961781]; DIPK2A (IntAct) [PMID 29666759]; DLD (IntAct/BioGRID) [PMID 29128334]; DLST (IntAct/BioGRID) [PMID 29128334]; DNAAF10 (BioGRID) [PMID 28561026, 35271311]; DNAI2 (IntAct/BioGRID) [PMID 28514442, 33961781]; DNAJA1 (BioGRID) [PMID 26344197]; DNAJA4 (BioGRID) [PMID 26344197]; DNM1L (IntAct/BioGRID) [PMID 29128334]; DOCK5 (IntAct) [PMID 19156129]; DPH7 (BioGRID) [PMID 33961781]; DSP (BioGRID) [PMID 35831314].
CCT2 interacts with DTL (BioGRID) [PMID 33961781]; DUSP6 (IntAct/BioGRID) [PMID 31980649]; DUX4 (IntAct/BioGRID) [PMID 26816005]; DUX4L9 (IntAct/BioGRID) [PMID 26816005]; DVL2 (BioGRID) [PMID 36398662]; DYNC1I1 (BioGRID) [PMID 28718761]; DYNC1I2 (BioGRID) [PMID 28718761, 34079125]; DYNC2I2 (IntAct/BioGRID) [PMID 28514442, 33961781]; EED (IntAct/BioGRID) [PMID 27705803]; EEF1AKMT3 (BioGRID) [PMID 23349634]; EEF1D (BioGRID) [PMID 22863883]; EEF2 (BioGRID) [PMID 23190606]; EFTUD2 (BioGRID) [PMID 28515276]; EGLN3 (BioGRID) [PMID 26972000]; EIF2A (BioGRID) [PMID 33961781]; EIF4B (BioGRID) [PMID 35831314]; EIF6 (BioGRID) [PMID 34079125]; EIPR1 (IntAct/BioGRID) [PMID 28514442, 33961781]; ENDOV (BioGRID) [PMID 26186194]; EPB41L4A (BioGRID) [PMID 33961781]; ERCC8 (BioGRID) [PMID 29531219, 33961781, 37689310]; ERLIN2 (BioGRID) [PMID 23190606]; ESR1 (BioGRID) [PMID 20348541, 26487511]; ESR2 (BioGRID) [PMID 29509190]; EZH2 (BioGRID) [PMID 36517590].
CCT2 interacts with FAM83F (BioGRID) [PMID 33961781]; FAM86B2 (BioGRID) [PMID 23349634]; FBXO42 (BioGRID) [PMID 36129980]; FBXO43 (BioGRID) [PMID 34645483]; FBXO45 (BioGRID) [PMID 33961781]; FBXO6 (BioGRID) [PMID 22268729]; FBXW4 (IntAct/BioGRID) [PMID 23658844, 26186194, 28514442, 33961781]; FBXW5 (BioGRID) [PMID 33961781, 37689310]; FBXW7 (BioGRID) [PMID 33658012]; FBXW8 (IntAct/DIP/BioGRID) [PMID 21572988, 33961781, 37689310]; FBXW9 (BioGRID) [PMID 33961781]; FCHSD2 (IntAct/BioGRID) [PMID 18654987]; FGD5 (BioGRID) [PMID 33762435]; FGF11 (BioGRID) [PMID 28027390]; FGR (IntAct/BioGRID) [PMID 31980649]; FLCN (BioGRID) [PMID 27353360]; FN1 (IntAct/BioGRID) [PMID 19738201]; FNDC11 (BioGRID) [PMID 33961781]; FOLH1B (BioGRID) [PMID 33961781]; FOLR1 (BioGRID) [PMID 34185411]; FUS (BioGRID) [PMID 25192599]; FYCO1 (IntAct/BioGRID) [PMID 26186194, 28514442, 33961781]; FYN (IntAct/BioGRID) [PMID 32707033]; FZR1 (BioGRID) [PMID 33306668, 33961781]; GABARAP (IntAct/BioGRID) [PMID 20562859, 35366418].
CCT2 interacts with GABARAPL1 (IntAct/BioGRID) [PMID 20562859, 35366418]; GABARAPL2 (IntAct/BioGRID) [PMID 20562859, 35366418]; GABRA1 (BioGRID) [PMID 36030824]; GAN (BioGRID) [PMID 26460568]; GANAB (IntAct/BioGRID) [PMID 28514442, 33961781]; GAS7 (HPRD) [PMID 16055720]; GATD1 (IntAct/BioGRID) [PMID 28514442]; GBA3 (BioGRID) [PMID 33961781]; GCN1 (IntAct) [PMID 19047373]; GET4 (BioGRID) [PMID 35831314]; GJA1 (BioGRID) [PMID 35391932]; GLI1 (BioGRID) [PMID 31462707]; GLUL (BioGRID) [PMID 33961781]; GNB1 (IntAct/BioGRID) [PMID 26496610, 33961781, 35271311]; GNB1L (BioGRID) [PMID 33961781]; GNB2 (IntAct/BioGRID) [PMID 28514442, 33961781, 37689310]; GNB5 (IntAct/BioGRID) [PMID 28514442, 33961781]; GPR37 (BioGRID) [PMID 14532270]; GRB2 (BioGRID) [PMID 19380743]; GRWD1 (BioGRID) [PMID 29991511, 37689310]; GSK3B (BioGRID) [PMID 30711629]; GSPT1 (BioGRID) [PMID 22939629]; GSPT2 (BioGRID) [PMID 22939629]; GTF2I (BioGRID) [PMID 26344197]; H1-4 (BioGRID) [PMID 35831314].
CCT2 interacts with H2AC4 (BioGRID) [PMID 27248496]; H2AC8 (BioGRID) [PMID 27248496]; H4C1 (BioGRID) [PMID 27248496]; H4C11 (BioGRID) [PMID 27248496]; H4C12 (BioGRID) [PMID 27248496]; H4C13 (BioGRID) [PMID 27248496]; H4C14 (BioGRID) [PMID 27248496]; H4C15 (BioGRID) [PMID 27248496]; H4C16 (BioGRID) [PMID 27248496]; H4C2 (BioGRID) [PMID 27248496]; H4C3 (BioGRID) [PMID 27248496]; H4C4 (BioGRID) [PMID 27248496]; H4C5 (BioGRID) [PMID 27248496]; H4C6 (BioGRID) [PMID 27248496]; H4C8 (BioGRID) [PMID 27248496]; H4C9 (BioGRID) [PMID 27248496]; HAPSTR1 (BioGRID) [PMID 35776542]; HCFC2 (IntAct/BioGRID) [PMID 28514442, 33961781]; HDAC1 (IntAct/BioGRID) [PMID 26496610, 26949739, 28514442, 31980649, 33961781]; HDAC11 (IntAct/BioGRID) [PMID 28514442, 33961781]; HDAC3 (IntAct/BioGRID) [PMID 16980585, 23752268, 33961781]; HDAC5 (BioGRID) [PMID 21081666]; HDAC6 (BioGRID) [PMID 35676659]; HECTD3 (BioGRID) [PMID 33961781]; HEXIM1 (BioGRID/HPRD) [PMID 15109492, 29845934].
CCT2 interacts with HIF1AN (BioGRID) [PMID 26972000]; HNRNPH1 (BioGRID) [PMID 35831314]; HNRNPK (BioGRID) [PMID 35831314]; HOOK1 (BioGRID) [PMID 28718761]; HPR (BioGRID) [PMID 33961781]; HSD17B10 (IntAct/BioGRID) [PMID 29128334]; HSP90AA1 (BioGRID) [PMID 23190606]; HSP90AB1 (BioGRID) [PMID 23190606]; HSP90B1 (BioGRID) [PMID 23190606]; HSPA1A (BioGRID) [PMID 32687490]; HSPA1B (BioGRID) [PMID 32687490]; HSPA4 (BioGRID) [PMID 26344197]; HSPA7 (BioGRID) [PMID 32687490]; HSPA8 (BioGRID) [PMID 32687490]; HSPE1 (BioGRID) [PMID 26344197]; HSPH1 (BioGRID) [PMID 26344197]; HTT (IntAct) [PMID 32814053]; HULC (BioGRID) [PMID 32572027]; HUWE1 (BioGRID) [PMID 25147182]; IFITM3 (HPRD) [PMID 16055720]; IGBP1 (IntAct/BioGRID) [PMID 16085932, 26496610, 35271311]; IKBKE (IntAct/BioGRID) [PMID 25852190]; ILK (IntAct/BioGRID) [PMID 23455922, 25852190, 32707033]; INSIG1 (BioGRID) [PMID 32322062]; IQGAP1 (BioGRID) [PMID 22863883].
CCT2 interacts with IRAK1 (IntAct/BioGRID) [PMID 25852190]; IRF7 (IntAct/BioGRID) [PMID 30833792]; ISG15 (BioGRID) [PMID 16009940, 33024031]; ITCH (HPRD) [PMID 16055720]; ITFG1 (BioGRID) [PMID 25437307]; ITGA4 (BioGRID) [PMID 22623428]; ITLN1 (BioGRID) [PMID 33961781]; JAK3 (BioGRID) [PMID 25852190]; JMJD4 (IntAct/BioGRID) [PMID 24981860, 33961781]; JMJD7 (IntAct/BioGRID) [PMID 24981860]; JUN (IntAct) [PMID 25609649]; KAT6A (BioGRID) [PMID 36180891]; KATNA1 (BioGRID) [PMID 33961781]; KATNAL1 (BioGRID) [PMID 33961781]; KATNB1 (BioGRID) [PMID 33961781, 37689310]; KBTBD4 (IntAct/BioGRID) [PMID 28514442]; KCTD9 (BioGRID) [PMID 36055981]; KDM4B (IntAct/BioGRID) [PMID 24981860, 28514442, 33961781]; KIF21A (IntAct/BioGRID) [PMID 26496610]; KLB (IntAct/BioGRID) [PMID 30021884]; KLHDC2 (IntAct/BioGRID) [PMID 28514442, 33961781]; KLHDC8A (IntAct/BioGRID) [PMID 28514442, 33961781]; KLHDC8B (BioGRID) [PMID 33961781]; KLHL26 (BioGRID) [PMID 33961781]; KLHL33 (IntAct/BioGRID) [PMID 28514442, 33961781].
CCT2 interacts with KLHL34 (IntAct/BioGRID) [PMID 28514442]; KLHL8 (BioGRID) [PMID 33961781]; KPNA4 (BioGRID) [PMID 26344197]; KYNU (BioGRID) [PMID 33961781]; L3MBTL2 (IntAct/BioGRID) [PMID 27705803]; LARP7 (BioGRID) [PMID 29845934]; LCK (IntAct/BioGRID) [PMID 31980649, 34079125]; LCMT2 (IntAct/BioGRID) [PMID 28514442]; LCOR (IntAct/BioGRID) [PMID 27705803, 35914814]; LFNG (BioGRID) [PMID 26186194, 33961781]; LGALS3BP (BioGRID) [PMID 23443559]; LILRA5 (BioGRID) [PMID 33961781]; LINC00624 (BioGRID) [PMID 36252997]; LINC01554 (BioGRID) [PMID 30809309]; LONP1 (BioGRID) [PMID 35831314]; LOXL2 (BioGRID) [PMID 31409639]; LOXL4 (BioGRID) [PMID 33961781]; LRRC10 (IntAct/BioGRID) [PMID 28514442, 33961781]; LRRK1 (IntAct/BioGRID) [PMID 20697350, 32707033]; LRRK2 (IntAct) [PMID 31046837]; MACF1 (BioGRID) [PMID 35831314]; MAP1B (BioGRID) [PMID 35777956]; MAP1LC3A (IntAct/BioGRID) [PMID 20562859, 35366418]; MAP1LC3B (IntAct/BioGRID) [PMID 20562859, 35366418]; MAP1LC3C (BioGRID) [PMID 35366418].
CCT2 interacts with MAP2K5 (IntAct/BioGRID) [PMID 31980649]; MAP3K3 (IntAct) [PMID 14743216]; MAP4K1 (IntAct/BioGRID) [PMID 32707033]; MAPK10 (IntAct/BioGRID) [PMID 26186194, 28514442]; MAPK13 (IntAct) [PMID 19135240]; MAPK15 (IntAct/BioGRID) [PMID 28514442]; MAPK6 (IntAct/BioGRID) [PMID 26972000]; MAPK8 (IntAct/BioGRID) [PMID 25852190]; MAPT (IntAct) [PMID 26269332, 35063084]; MAT2A (BioGRID) [PMID 35831314]; MCM2 (BioGRID) [PMID 25963833]; MECOM (BioGRID) [PMID 23858473]; MED12 (IntAct) [PMID 19047373]; MED13 (IntAct) [PMID 19047373]; MED14 (IntAct) [PMID 19047373]; MED24 (IntAct) [PMID 19047373]; MEPCE (BioGRID) [PMID 17643375, 29845934]; METAP2 (BioGRID) [PMID 33961781, 35271311]; METTL14 (IntAct/BioGRID) [PMID 29507755]; METTL18 (BioGRID) [PMID 23349634]; METTL3 (IntAct/BioGRID) [PMID 29507755]; MEX3B (BioGRID) [PMID 29395067]; MIB2 (BioGRID) [PMID 33961781]; MINDY4 (BioGRID) [PMID 29795372]; MIOS (BioGRID) [PMID 33961781].
CCT2 interacts with MIOX (BioGRID) [PMID 33961781]; MKKS (IntAct/DIP) [PMID 20080638, 22500027]; MKRN2 (BioGRID) [PMID 35831314]; MKS1 (IntAct/BioGRID) [PMID 26638075]; MLST8 (IntAct/BioGRID) [PMID 20562859, 26186194, 28514442, 33961781]; MMACHC (BioGRID) [PMID 33961781]; MOB4 (IntAct/BioGRID) [PMID 18782753]; MPPED1 (BioGRID) [PMID 33961781]; MSTO1 (BioGRID) [PMID 33961781]; MYC (IntAct/BioGRID) [PMID 17314511, 29467282, 36424410]; MYH7B (BioGRID) [PMID 33961781]; NAA40 (BioGRID) [PMID 33916271]; NAGS (BioGRID) [PMID 33961781]; NAPA (BioGRID) [PMID 35831314]; NBR1 (BioGRID) [PMID 33545068]; NCOR2 (IntAct) [PMID 16980585]; NDN (BioGRID) [PMID 32529326]; NEDD1 (IntAct/BioGRID) [PMID 23443559, 26496610, 33961781]; NFKB1 (IntAct) [PMID 25609649]; NIPSNAP1 (IntAct/BioGRID) [PMID 26496610]; NKX2-1 (BioGRID) [PMID 28192407]; NLE1 (BioGRID) [PMID 26472760, 33961781]; NME1 (IntAct/BioGRID) [PMID 31980649]; NOL10 (BioGRID) [PMID 33961781]; NOS2 (BioGRID) [PMID 23438482].
CCT2 interacts with NPHP1 (IntAct) [PMID 32814053]; NPM1 (BioGRID) [PMID 23402259]; NPSR1 (IntAct/BioGRID) [PMID 28298427]; NR2C2 (BioGRID) [PMID 30463901]; NR4A1 (BioGRID) [PMID 33087562]; NSFL1C (BioGRID) [PMID 22939629]; NSMAF (IntAct/BioGRID) [PMID 26496610]; NTRK1 (BioGRID) [PMID 25921289]; NUP43 (BioGRID) [PMID 26912792, 35271311]; NXF1 (BioGRID) [PMID 22658674]; OASL (IntAct/BioGRID) [PMID 30833792]; OBSL1 (DIP/BioGRID) [PMID 21572988, 24711643]; ODF1 (IntAct/BioGRID) [PMID 28514442, 33961781]; OGT (IntAct/BioGRID) [PMID 27705803, 32994395]; P4HA2 (IntAct/BioGRID) [PMID 28514442]; PACRG (BioGRID) [PMID 14532270]; PAGE4 (BioGRID) [PMID 32698014]; PAK4 (IntAct) [PMID 29100370]; PAN2 (BioGRID) [PMID 23398456]; PARP2 (HPRD) [PMID 15109492]; PCDH7 (BioGRID) [PMID 36762613]; PCGF3 (IntAct/BioGRID) [PMID 27705803]; PCGF5 (IntAct/BioGRID) [PMID 27705803]; PCGF6 (IntAct/BioGRID) [PMID 27705803]; PCK1 (BioGRID) [PMID 21726808].
CCT2 interacts with PDCD5 (DIP/BioGRID) [PMID 21572988, 35271311]; PDCL (BioGRID) [PMID 33961781, 35271311]; PDCL3 (BioGRID) [PMID 33961781, 35271311]; PDHA1 (IntAct/BioGRID) [PMID 29128334]; PDK1 (IntAct/BioGRID) [PMID 32707033]; PDK3 (IntAct/BioGRID) [PMID 26496610, 32707033]; PDK4 (IntAct/BioGRID) [PMID 32707033]; PELI3 (BioGRID) [PMID 33961781]; PER2 (BioGRID) [PMID 35122331]; PEX14 (IntAct/BioGRID) [PMID 21525035]; PEX7 (IntAct/BioGRID) [PMID 26186194, 28514442, 33961781]; PFDN1 (BioGRID) [PMID 35271311]; PFDN5 (DIP/BioGRID) [PMID 21572988, 35271311]; PGAM4 (BioGRID) [PMID 33961781]; PHB1 (BioGRID) [PMID 27025967]; PHOSPHO1 (IntAct/BioGRID) [PMID 28330616]; PI4K2B (IntAct/BioGRID) [PMID 30833792]; PIH1D1 (BioGRID) [PMID 28515276]; PIK3R4 (IntAct/BioGRID) [PMID 32707033, 33961781]; PKDCC (IntAct/BioGRID) [PMID 32707033]; PLA2G15 (BioGRID) [PMID 33961781]; PLB1 (IntAct/BioGRID) [PMID 28514442]; PLBD1 (BioGRID) [PMID 33961781]; PLEKHA4 (BioGRID) [PMID 31091453]; PLK4 (IntAct/BioGRID) [PMID 26496610].
CCT2 interacts with PNPLA1 (IntAct/BioGRID) [PMID 28514442, 33961781]; PNPLA5 (IntAct/BioGRID) [PMID 28514442, 33961781]; POC1A (IntAct/BioGRID) [PMID 26186194, 26638075, 28514442]; POC1B (IntAct/BioGRID) [PMID 26638075, 28514442, 37689310]; POLR2C (BioGRID) [PMID 34079125]; PPM1J (IntAct/BioGRID) [PMID 27880917]; PPM1M (BioGRID) [PMID 33961781]; PPP1CC (IntAct/BioGRID) [PMID 21382349]; PPP2CA (IntAct/BioGRID) [PMID 18782753, 19156129, 26496610, 35271311]; PPP2CB (IntAct/BioGRID) [PMID 18782753, 19156129, 26496610, 35271311]; PPP2R2A (BioGRID) [PMID 19156129]; PPP2R2B (IntAct/BioGRID) [PMID 19156129, 28330616]; PPP2R2C (IntAct/BioGRID) [PMID 18782753, 19156129, 26186194, 28330616, 28514442, 33961781]; PPP2R2D (IntAct/BioGRID) [PMID 19156129, 28330616]; PPP2R5B (BioGRID) [PMID 33961781]; PPP4C (IntAct/BioGRID) [PMID 16085932, 18715871, 19156129, 26496610, 33961781]; PPP6C (IntAct/BioGRID) [PMID 27684187, 28330616, 33961781, 35271311]; PPT1 (BioGRID) [PMID 26217791]; PRC1 (BioGRID) [PMID 31586073]; PRDX2 (BioGRID) [PMID 33961781]; PRKACG (IntAct/BioGRID) [PMID 32707033]; PRKAG3 (IntAct/BioGRID) [PMID 32707033]; PRKCZ (BioGRID) [PMID 29491746]; PRKDC (IntAct) [PMID 19047373]; PRKN (IntAct/BioGRID) [PMID 14532270, 25959826, 32929329, 35256949, 35509820].
CCT2 interacts with PRMT1 (BioGRID) [PMID 34728620]; PRMT5 (IntAct) [PMID 32814053]; PRNP (BioGRID) [PMID 36543142]; PRPF4 (IntAct/BioGRID) [PMID 26496610]; PRPF40A (BioGRID/HPRD) [PMID 16055720]; PRPF8 (BioGRID) [PMID 28515276]; PRPH (BioGRID) [PMID 34079125]; PSMA3 (BioGRID) [PMID 22079093, 30009671]; PSMB8 (BioGRID) [PMID 22863883, 33961781]; PSMC2 (BioGRID) [PMID 26344197]; PSMC6 (BioGRID) [PMID 23190606]; PSMD14 (BioGRID) [PMID 30745168, 35530310]; PSMD2 (BioGRID) [PMID 23190606]; PTEN (BioGRID) [PMID 31685992]; PTER (BioGRID) [PMID 33961781]; PTK6 (IntAct/BioGRID) [PMID 31980649]; PTPA (IntAct/BioGRID) [PMID 19156129]; PTPRR (IntAct/BioGRID) [PMID 31980649]; RAB1A (BioGRID) [PMID 35831314]; RAB6C (BioGRID) [PMID 33961781]; RAD21 (BioGRID) [PMID 22145905]; RAF1 (IntAct/BioGRID) [PMID 31980649, 37045861]; RAN (BioGRID) [PMID 35831314]; RANBP10 (HPRD) [PMID 12421765]; RAP2C (IntAct/BioGRID) [PMID 28514442, 33961781].
CCT2 interacts with RAPGEF3 (HPRD) [PMID 16055720]; RAPSN (BioGRID) [PMID 33961781]; RARA (BioGRID) [PMID 23402259]; RBBP7 (BioGRID) [PMID 37689310]; RBM39 (BioGRID) [PMID 28302793]; RBX1 (BioGRID) [PMID 30349055]; RC3H2 (BioGRID) [PMID 30209976, 35271311]; RCC2 (BioGRID) [PMID 35831314]; RCCD1 (BioGRID) [PMID 33961781]; RDH8 (BioGRID) [PMID 33961781]; RECQL4 (BioGRID) [PMID 29229926]; RFPL1 (BioGRID) [PMID 33961781]; RFWD3 (IntAct/BioGRID) [PMID 26496610, 33961781]; RHOBTB1 (BioGRID) [PMID 31871319]; RHOBTB2 (BioGRID) [PMID 31871319]; RICTOR (BioGRID) [PMID 35973513]; RIGI (BioGRID) [PMID 32513696]; RIN3 (IntAct/BioGRID) [PMID 32552912]; RIOK1 (BioGRID) [PMID 21081503]; RIPK3 (IntAct) [PMID 14743216]; RIPK4 (IntAct/BioGRID) [PMID 26972000]; RNF40 (BioGRID) [PMID 35831314]; RNMT (BioGRID) [PMID 35831314]; RPE65 (BioGRID) [PMID 33961781]; RPS3 (BioGRID) [PMID 23190606].
CCT2 interacts with RPS6KB2 (BioGRID) [PMID 25324306]; RPTOR (BioGRID) [PMID 25940091, 33961781]; RRP1B (IntAct) [PMID 20926688]; RUFY1 (BioGRID) [PMID 36282215]; RYBP (IntAct) [PMID 34316702]; SAMM50 (BioGRID) [PMID 32877691]; SDHA (IntAct/BioGRID) [PMID 29128334]; SDHAP2 (BioGRID) [PMID 33961781]; SEC31B (IntAct/BioGRID) [PMID 26186194, 28514442, 33961781]; SENP2 (BioGRID) [PMID 29969578]; SEPTIN12 (BioGRID) [PMID 33961781]; SF3A1 (HPRD) [PMID 16055720]; SF3A2 (HPRD) [PMID 16055720]; SF3B1 (HPRD) [PMID 16055720]; SF3B3 (BioGRID/HPRD) [PMID 16055720, 22939629]; SF3B4 (HPRD) [PMID 16055720]; SHC1 (BioGRID) [PMID 19380743]; SIK3 (IntAct/BioGRID) [PMID 32707033]; SIRT7 (BioGRID) [PMID 22586326]; SKIC8 (BioGRID) [PMID 33961781, 37689310]; SKP1 (DIP) [PMID 21572988]; SLC25A1 (BioGRID) [PMID 27684187]; SLFN11 (BioGRID) [PMID 33863777]; SMAP2 (BioGRID) [PMID 29395067]; SMARCC1 (HPRD) [PMID 16055720].
CCT2 interacts with SMARCC2 (HPRD) [PMID 16055720]; SMARCE1 (HPRD) [PMID 16055720]; SMOX (IntAct/BioGRID) [PMID 28514442, 33961781]; SMURF1 (BioGRID) [PMID 23184937]; SNAI1 (BioGRID) [PMID 29331416]; SNRNP40 (BioGRID) [PMID 37689310]; SNW1 (IntAct/BioGRID) [PMID 20467437]; SNX12 (IntAct) [PMID 32814053]; SOCS1 (IntAct/BioGRID) [PMID 31980649]; SOD1 (IntAct/BioGRID) [PMID 29128334]; SOX2 (BioGRID) [PMID 34732716]; SPINT3 (HPRD) [PMID 11532003]; SPRTN (BioGRID) [PMID 33567341]; SQSTM1 (BioGRID) [PMID 33545068]; SSB (BioGRID) [PMID 35831314]; SSR1 (BioGRID) [PMID 22939629]; STAU1 (BioGRID) [PMID 23125841]; STIP1 (BioGRID) [PMID 33239621]; STK24 (IntAct/BioGRID) [PMID 18782753]; STK32A (IntAct/BioGRID) [PMID 32707033]; STRADB (IntAct/BioGRID) [PMID 28514442, 32707033, 33961781]; STRAP (BioGRID) [PMID 29395067]; STRN (IntAct/BioGRID) [PMID 18782753, 24366813, 26496610]; STRN3 (IntAct/BioGRID) [PMID 18782753, 24366813, 26496610]; STRN4 (IntAct/BioGRID) [PMID 18782753, 33961781].
CCT2 interacts with SUMO2 (BioGRID) [PMID 32786267]; SUV39H1 (IntAct/BioGRID) [PMID 27705803]; SWSAP1 (IntAct) [PMID 31665741]; SYCP2L (IntAct/BioGRID) [PMID 30021884]; TAF1B (BioGRID) [PMID 33961781]; TAF1C (BioGRID) [PMID 33961781]; TAF5L (BioGRID) [PMID 33961781]; TATDN1 (BioGRID) [PMID 33961781]; TATDN2 (BioGRID) [PMID 33961781]; TBK1 (IntAct) [PMID 14743216]; TBL1Y (IntAct/BioGRID) [PMID 28514442, 33961781]; TCF3 (BioGRID) [PMID 22354994]; TCP1 (IntAct/DIP/BioGRID/HPRD) [PMID 7953530, 11532003, 14532270, 16085932, 16097032, 19047373 and 8 more]; TFCP2 (BioGRID) [PMID 31501420]; TGFB1 (BioGRID) [PMID 27684187]; TGOLN2 (IntAct) [PMID 32814053]; THBS3 (IntAct/BioGRID) [PMID 28514442]; THOC3 (IntAct/BioGRID) [PMID 28514442, 33961781]; TIPRL (BioGRID) [PMID 35831314]; TLE2 (IntAct/BioGRID) [PMID 24981860, 33961781, 37689310]; TLE4 (BioGRID) [PMID 33961781]; TMPO (BioGRID) [PMID 28902428]; TNIP2 (BioGRID) [PMID 27609421]; TNK2 (IntAct/BioGRID) [PMID 31980649]; TOLLIP (BioGRID) [PMID 33545068].
CCT2 interacts with TP53 (IntAct/BioGRID) [PMID 22653443, 23443559, 25144556, 31152661, 35140242]; TPRG1L (BioGRID) [PMID 33961781]; TRIM28 (BioGRID) [PMID 22939629]; TRIM6 (BioGRID) [PMID 31992359]; TRIM67 (BioGRID) [PMID 36215168]; TRIM68 (BioGRID) [PMID 33961781]; TRIP13 (DIP) [PMID 21572988]; TRMT12 (IntAct/BioGRID) [PMID 28514442]; TRMT61A (BioGRID) [PMID 33961781]; TSEN15 (HPRD) [PMID 15109492]; TSEN54 (HPRD) [PMID 15109492]; TSR1 (BioGRID) [PMID 35271311]; TSSK3 (IntAct/BioGRID) [PMID 32707033]; TSSK6 (IntAct/BioGRID) [PMID 25852190, 32707033]; TTC27 (BioGRID) [PMID 26472760]; TTC8 (DIP) [PMID 20080638]; TTLL3 (IntAct/BioGRID) [PMID 26186194, 28514442, 33961781]; TTLL9 (IntAct/BioGRID) [PMID 28514442, 33961781]; TUBA1A (IntAct/BioGRID) [PMID 27291054, 29568061, 34079125]; TUBA1B (IntAct/BioGRID/HPRD) [PMID 11532003, 23190606, 28514442, 33961781, 35271311]; TUBA1C (IntAct/BioGRID) [PMID 26496610, 35271311]; TUBA3C (IntAct/BioGRID) [PMID 28514442]; TUBA3D (IntAct) [PMID 28514442]; TUBA3E (IntAct/BioGRID) [PMID 26186194, 28514442]; TUBA4A (BioGRID) [PMID 33961781, 34079125].
CCT2 interacts with TUBAL3 (IntAct/BioGRID) [PMID 26186194, 28514442, 33961781]; TUBB (IntAct/BioGRID/HPRD) [PMID 11532003, 23190606, 28514442, 33961781]; TUBB2A (IntAct/BioGRID) [PMID 26186194, 28514442, 33961781]; TUBB2B (IntAct/BioGRID) [PMID 26186194, 28514442, 33961781]; TUBB3 (IntAct) [PMID 27291054]; TUBB4A (BioGRID) [PMID 33961781]; TUBB4B (BioGRID) [PMID 35271311]; TUBB6 (BioGRID) [PMID 33961781]; TUBB8 (BioGRID) [PMID 33961781]; TUBD1 (BioGRID) [PMID 33961781, 35271311]; TUBG1 (IntAct/BioGRID) [PMID 23443559, 26496610, 29568061]; TUBG2 (IntAct/BioGRID) [PMID 28514442, 33961781]; TXNDC9 (IntAct/BioGRID) [PMID 28514442, 33961781, 35271311]; TXNIP (BioGRID) [PMID 31669268]; TXNL1 (BioGRID) [PMID 22939629]; TYK2 (IntAct/BioGRID) [PMID 25852190]; U2AF2 (BioGRID) [PMID 26641092]; UBC (BioGRID) [PMID 17550899]; UBE2M (BioGRID) [PMID 28581483]; UBQLN2 (BioGRID) [PMID 30442662]; UFL1 (BioGRID) [PMID 32807901]; ULK3 (IntAct/BioGRID) [PMID 32707033]; USP11 (BioGRID) [PMID 33567341]; USP14 (BioGRID) [PMID 30425250]; USP54 (BioGRID) [PMID 33961781].
CCT2 interacts with UTP18 (BioGRID) [PMID 33961781]; UTRN (BioGRID) [PMID 35271311]; VAV2 (IntAct/BioGRID) [PMID 18654987]; VBP1 (DIP/BioGRID) [PMID 21572988, 24981860, 35271311]; VCAM1 (IntAct/BioGRID) [PMID 19738201, 22623428]; VCP (BioGRID) [PMID 23190606, 23383273]; VHL (BioGRID) [PMID 21942715, 33137104]; VIRMA (BioGRID) [PMID 29507755]; VKORC1L1 (IntAct) [PMID 32814053]; VRK2 (BioGRID) [PMID 24298020]; VRK3 (BioGRID) [PMID 28927264]; WBP4 (HPRD) [PMID 16055720]; WDR24 (BioGRID) [PMID 33961781]; WDR25 (BioGRID) [PMID 33961781]; WDR33 (BioGRID) [PMID 33961781]; WDR37 (IntAct/BioGRID) [PMID 28514442, 33961781]; WDR46 (BioGRID) [PMID 33961781]; WDR48 (BioGRID) [PMID 33961781]; WDR5 (IntAct/BioGRID) [PMID 27705803, 37689310]; WDR59 (BioGRID) [PMID 33961781]; WDR5B (IntAct/BioGRID) [PMID 28514442, 33961781, 37689310]; WDR70 (BioGRID) [PMID 33961781]; WDR74 (BioGRID) [PMID 33961781]; WDR76 (BioGRID) [PMID 25817432, 27248496, 31353912, 33961781]; WDR77 (IntAct/BioGRID) [PMID 28514442, 33961781].
CCT2 interacts with WDR81 (BioGRID) [PMID 33961781]; WDR82 (BioGRID) [PMID 37689310]; WDR83 (IntAct/BioGRID) [PMID 26186194, 28514442, 33961781]; WDR86 (IntAct/BioGRID) [PMID 28514442, 33961781]; WDR89 (BioGRID) [PMID 33961781]; WDR90 (BioGRID) [PMID 33961781]; WDR91 (BioGRID) [PMID 33961781]; WDTC1 (IntAct/BioGRID) [PMID 28514442, 33961781, 37689310]; WFS1 (IntAct) [PMID 32814053]; WRAP53 (IntAct/BioGRID) [PMID 25467444, 26496610, 33961781]; WRAP73 (BioGRID) [PMID 26186194]; WWOX (BioGRID) [PMID 24550385]; WWP2 (BioGRID) [PMID 25071155]; WWTR1 (IntAct) [PMID 23245942]; XIAP (BioGRID) [PMID 23190606]; YAP1 (BioGRID) [PMID 25796446, 30472188, 31501420]; YES1 (IntAct/BioGRID) [PMID 31980649]; YWHAG (HPRD) [PMID 15324660]; YWHAZ (IntAct) [PMID 15161933]; ZBTB18 (IntAct/BioGRID) [PMID 35800763, 36414381]; ZC3H7A (BioGRID) [PMID 30995489]; ZMYM4 (IntAct/BioGRID) [PMID 27705803]; ZNF598 (BioGRID) [PMID 28685749]; ZNRD2 (IntAct/BioGRID) [PMID 25416956, 32296183]; ZRANB1 (BioGRID) [PMID 35944360].
CCT2 interacts with ZUP1 (BioGRID) [PMID 29563501].
CCT2 is in a complex with BBS10 (CORUM) [PMID 20080638]; BBS12 (CORUM) [PMID 20080638]; BBS7 (CORUM) [PMID 20080638]; CCT3 (IntAct/CORUM) [PMID 9250675, 14681455, 20080638, 22133715, 25936650]; CCT4 (IntAct/CORUM) [PMID 9250675, 14681455, 20080638, 22133715, 25936650]; CCT5 (IntAct/CORUM) [PMID 9250675, 14681455, 20080638, 22133715, 25936650]; CCT6A (IntAct/CORUM) [PMID 9250675, 14681455, 22133715, 25936650]; CCT7 (IntAct/CORUM) [PMID 9250675, 14681455, 22133715, 25936650]; CCT8 (IntAct/CORUM) [PMID 9250675, 14681455, 20080638, 22133715, 25936650]; MKKS (CORUM) [PMID 20080638]; TCP1 (IntAct/CORUM) [PMID 9250675, 14681455, 20080638, 22133715, 25936650].